UDP-glucose transmembrane transport
Sus scrofa, Gene Ontology annotations

The process in which UDP-glucose is transported across a membrane.

Identifier: GO:0015786
Parent terms: is a pyrimidine nucleotide-sugar transmembrane transport
Aspect: biological process
Evidence codes: IEA electronic annotation

Genes annotated directly (2):
- SLC35B1 (solute carrier family 35 member B1): involved in, IEA
- SLC35D3 (solute carrier family 35 member D3): involved in, IEA
